ERLNC1 (estrogen receptor responsive lncRNA 1)
Homo sapiens, LncTarD

Positively regulated targets (2):
- MMP2 (matrix metallopeptidase 2): Ovarian cancer, cell migration(+);cell invasion(+); PMID 24380700
- MMP3 (matrix metallopeptidase 3): Ovarian cancer, cell migration(+);cell invasion(+); PMID 24380700

Negatively regulated targets (1):
- KISS1 (KiSS-1 metastasis suppressor): Epithelial ovarian cancer, cell metastasis(+);cell invasion(+);epithelial to mesenchymal transition(+); PMID 31577838

Targets, other relation (3):
- CCND1 (cyclin D1): Epithelial ovarian cancer, cell proliferation(+); PMID 28714515
- CDK4 (cyclin dependent kinase 4): Epithelial ovarian cancer, cell proliferation(+); PMID 28714515
- CDK6 (cyclin dependent kinase 6): Epithelial ovarian cancer, cell proliferation(+); PMID 28714515
